Organism: Homo sapiens
Source: Enrichr
Each entry lists marker genes of a cell type.

Epidermal Cell Skin Human: KRT1, LEF1, WNT6, KRT14, KRT10
Epidermal Stem Cell Skin Human: ITGB1, YAP1, KRT15, CSPG4, ITGA6, CD34
Epithelial Cell Adipose Tissue Human: EPCAM, KRT18, VWF, KDR, KRT8
Epithelial Cell Airway Epithelium Human: THBD, ITGAE, CDH1, IL6ST, IL6R, VCAM1, CD24
Epithelial Cell Biliary Tract Human: RNF2, SMAD4, NCAM1, S100P, MUC6
Epithelial Cell Blood Human: SPRR3, KRT19, KRT18, KRT17, KRT8, KRT7
Epithelial Cell Bronchiole Human: DSP, GJB3, GJA1, GJB2, CTNNB1, CLDN1, CFTR
Epithelial Cell Colorectum Human: EPCAM, CLDN4, KRT19, NCOA7, CDH1, KRT8, KRT20
Epithelial Cell Endometrium Human: EPCAM, KRT19, KRT18, KRT5, KRT15, KRT7, FUT4
Epithelial Cell Epidermis Human: KRT19, DCD, SCGB2A2, PIP, NKX3-1, TMPRSS2, MUCL1
Epithelial Cell Intestine Human: TJP1, EPCAM, CDH1, CD34, SMARCA4
Epithelial Cell Liver Human: CPED1, TJP1, EPCAM, KRT19, KRT18, FBF1, KRT8, KRT7
Epithelial Cell Nasal Epithelium Human: SERPINB4, KRT5, SCGB1A1, KRT15, MUC5AC, KRT7
Epithelial Cell Pancreas Human: MUC1, EPCAM, KRT19, ESRP2, ESRP1, RPE65
Epithelial Cell Pancreatic Islet Human: TJP2, SLC15A1, CA2, EPCAM, ELF3, CDH1, MACC1, DSC2
Epithelial Cell Prostate Human: EPCAM, FRMD6, KRT5, CDH1, ESRP2, ESRP1, KRT8
Epithelial Cell Retinal Pigment Epithelium Human: CRX, PRKRA, RPE65, TYR, RLBP1
Epithelial-mesenchymal Cell Bladder Human: ZEB1, FOXC2, ZEB2, VIM, TWIST1, SNAI1
Exausted T(Tex) Cell Skin Human: ENTPD1, LAG3, BTLA, CTLA4, HAVCR2, PDCD1
Exausted T(Tex) Cell Undefined Human: LAG3, TOX2, ITGAE, GZMB, TOX
Exhausted CD4+ T Cell Peripheral Blood Human: CD4, LAG3, HAVCR2, PDCD1, CD3E, TIGIT
Exhausted CD8+ T Cell Peripheral Blood Human: LAG3, CD8A, HAVCR2, PDCD1, CD3E, TIGIT
Exhausted T(Tex) Cell Colorectum Human: LAG3, LAYN, HAVCR2, PDCD1, TIGIT
Exhausted T(Tex) Cell Oral Cavity Human: LAG3, LAYN, HAVCR2, PDCD1, TIGIT
Exhausted T(Tex) Cell Peripheral Blood Human: LAG3, CTLA4, HAVCR2, PDCD1, TIGIT, CD244
Extravillous Trophoblast Placenta Human: ITGA1, ITGA5, MMP2, HLA-G, MMP9
Fibroblast Bile Duct Human: KRT19, CD7, APOC3, CEL, CD14, CD3D
Fibroblast Bladder Human: COL1A2, COL1A1, COL3A1, PLA2G2A, S100A4, DCN
Fibroblast Colon Human: COL1A2, COL1A1, C7, ENG, WNT4
Fibroblast Muscle Human: MYH1, POSTN, CXCL12, SPARC, SERPINE2, VIM, MMP11, MYH7
Fibroblast Ovarian Cortex Human: DDR2, PDGFRB, PDGFRA, COL6A1, CAV1, COL6A2, CEL, DCN
Fibroblast Ovary Human: COL1A2, COL1A1, POSTN, PDPN, CEL, DCN
Fibroblast Synovium Human: GGT5, PDGFRA, COL3A1, PDPN, VIM, THY1, ISLR
Fibroblast Thymus Human: COLEC11, PDGFRA, SEMA3D, CEL, PI16, S100A4, FBN1, GDF10
Fibroblast Vocal Fold Human: ITGB1, NT5E, PTPRC, PECAM1, THY1, CD34, CD44
Finally Highly Effector (TEMRA) Memory T Cell Blood Human: GNLY, CCL5, GZMA, NKG7, GZMH, CST7
Follicular B Cell Spleen Human: CD79B, CD79A, IL4R, TCL1A, YBX3, FCER2, MS4A1
GZMK+ T Cell Bile Duct Human: GZMK, LAG3, CD8B, CD8A, GZMA, IFNG, CD69, GZMH
Ganglion Cell Retina Human: NRN1, GAP43, EBF1, CNTN2, SNCG, NEFM, MAPRE3, POU4F2
Glial Cell Brain Human: SOX2, MOG, S100A1, SLC1A3, ITGAM

Collection: CellMarker 2024
